# normal cellular alanine level

Organism: Schizosaccharomyces pombe
Source: PomBase single-locus phenotype annotations

A cell phenotype observed in the vegetative growth phase of the life cycle in which the amount of L-alanine measured in the cell is normal (i.e. indistinguishable from wild type).

Genes whose perturbation gives this phenotype (1):
- atg22 (vacuolar amino acid transmembrane transporter Atg22): atg22delta (deletion, Substance quantification) PMID:21307582

Further genes annotated to more specific terms (1):
vma1

Identifier: FYPO:0001638
Synonyms: normal cellular alanine level during vegetative growth; normal cellular L-alanine level; normal level of alanine in cell
Parent terms: is a normal level of substance in cell during vegetative growth
Child terms with annotated genes: normal vacuolar alanine level (2)
